attention deficit hyperactivity disorder
Homo sapiens, Harmonizome dataset GWASdb SNP-Phenotype Associations

A specific developmental disorder that is characterized by co-existence of attentional problems and hyperactivity, with each behavior occurring infrequently alone and symptoms starting before seven years of age. (Human Disease Ontology, DOID_1094)

Link: http://jjwanglab.org/gwasdb/gwasdb2/gwasdb2/go_trait/HP:0007018
Set type: phenotype
Association: gene-phenotype associations by manual GWAS curation
Measurement: genetic association by data aggregation from genome-wide association and other genetic association studies

Genes (265):
TRIM26, ITIH3, MIR137HG, CNNM2, ANK3, SYNE1, CACNA1C, POLR1H, MOBP, GPC6, NT5C2, AS3MT, TENM4, CSMD1, CACNB2, AK8, ITGA11, ITGAE, ASTN2, MUCL3, TCF4, CFAP221, CSMD2, RERE, PALS2,
BRD2, PRKG1, MIR99AHG, EMP2, ATP2C2, PIWIL4, CEP112, CPLX2, GRM5, MAN2A2, FERMT3, NUCB1, FLNC, BMPR1B, KIF6, PPP2R2B, PALB2, MAP1B, TLL2, KIF21B, ANKS1B, DNM1, ADAMTS2, PTCD3, SLCO3A1,
GPR139, NCKAP5, ZNF423, CHMP7, TRPT1, MMP24, STIP1, IL16, LRRC7, NAV2, UNC5B, PAWR, UGT1A10, CFAP43, DNMT3B, MAPRE1, SEMA3A, NHEG1, PTPN14, GRIK1, KIRREL3, PARD3B, SNORC, KMT2A, NT5DC3,
CREB5, MRM2, MAD1L1, ZMIZ1, ARSB, EFCAB8, GLT8D1, SUPT3H, MARK2, ST6GAL1, KCNIP4, FGF14, TCERG1L, ATP8B1, NTRK3, FOXP1, TRIO, GRIN2A, BCL11A, PKD1L2, SULF2, PKD1L3, MYRFL, CDH13, PRPF3,
NEURL1, CLEC17A, RASGRF2, MYT1L, ZNF544, ZNF804A, CRYGC, ELOVL6, LOC100652824, NOS1, FHIT, HDAC4, NMRAL2P, REEP5, MAGI2, ATXN2, SH2B3, CELF2, RGL1, NAPRT, RBFOX1, PPM1H, TNFSF14, ITPR2, HK1,
SH3BP5, NXPH1, SRGAP1, NYAP2, PHF2P1, AGBL1, PLXNA2, PLCL1, DOCK10, FURIN, PRKAG2, ZNF75A, ATXN1, DOCK9, PTPRJ, DHCR7, ERICH3, PTPRG, YAE1, IL20RA, TLL1, WIPI1, GRID2, LOC100132891, NADSYN1,
DCLK1, ELOC, AAA1, PRUNE2, SPOCK3, PEX5L, GALNT13, SLIT1, CAMK1D, GPX6, ATP11A, XPO1, MYBPC1, NRXN1, TRIOBP, MAP2K3, XKR3, MED27, ALDH1L1-AS2, KANK2, HKDC1, ACSL1, LOC63930, ITGA1, ADCYAP1R1,
ZNF385B, GRM7, NPAS3, PUM2, HDGFL3, THSD7B, STX8, CNTNAP5, NSD1, ADAMTSL1, DNAJC6, CALCR, KCNIP1, RORA, CCSER1, LHFPL6, LENG8, RYR3, NTM, TAF2, RUFY4, CNTN5, FLRT2, CDCP1, XKR4,
SAMD3, KCTD1, SLC6A1, IQGAP2, ACADM, UVRAG, TNR, RASSF2, PIP4K2B, MYO5B, TMEM132B, NUAK1, STC2, HNF1B, SLC38A1, NUMB, SIRPB1, GPC5, SLC24A3, DSCC1, ADCK1, LRP1B, TP53BP1, GNB1L, ADCY10,
NXN, PIK3R1, AKAP6, KRT71, CRTAC1, ADAMTS1, IRAK2, ZNF516, COX7B2, NCAM2, CADPS2, CPLX4, ZNF385D, SLC67A2, CHRNA7, DDX27, CPA1, MAP1A, ZFAT, E2F3, KSR2, CPA5, MAST3, EMP3, SEL1L3,
MAP3K5, ADAMTS16, CHST4, ST8SIA1, CLECL1, URB2, CASC15, POU6F2, SLC35H1, LOC100506023, SARDH, GRIK4, PPP1R1C, GFI1B, DENND3
